TELISOTUZUMAB VEDOTIN
Homo sapiens, DGIdb

Targets (16):
- TUBA1B (tubulin alpha 1b): inhibitor; ChEMBL
- TUBB3 (tubulin beta 3 class III): inhibitor; ChEMBL
- TUBB6 (tubulin beta 6 class V): inhibitor; ChEMBL
- TUBB4B (tubulin beta 4B class IVb): inhibitor; ChEMBL
- TUBB2B (tubulin beta 2B class IIb): inhibitor; ChEMBL
- TUBA1C (tubulin alpha 1c): inhibitor; ChEMBL
- MET (MET proto-oncogene, receptor tyrosine kinase): binder; ChEMBL, TTD
- TUBB8 (tubulin beta 8 class VIII): inhibitor; ChEMBL
- TUBA1A (tubulin alpha 1a): inhibitor; ChEMBL
- TUBB2A (tubulin beta 2A class IIa): inhibitor; ChEMBL
- TUBA4A (tubulin alpha 4a): inhibitor; ChEMBL
- TUBA3C (tubulin alpha 3c): inhibitor; ChEMBL
- TUBA3E (tubulin alpha 3e): inhibitor; ChEMBL
- TUBB (tubulin beta class I): inhibitor; ChEMBL
- TUBB4A (tubulin beta 4A class IVa): inhibitor; ChEMBL
- TUBB1 (tubulin beta 1 class VI): inhibitor; ChEMBL
